LTA4H
Homo sapiens, Harmonizome dataset Pathway Commons Protein-Protein Interactions

leukotriene A4 hydrolase.  (NCBI Entrez Gene Database, 4048)

Link: http://www.ncbi.nlm.nih.gov/gene/4048
Set type: interacting protein
Association: protein-protein associations from low-throughput or high-throughput protein-protein interaction data
Measurement: association by data aggregation

Genes (75):
GANAB, MAX, LAP3, ADSL, GSTO1, ALDH9A1, GABARAPL2, SEPTIN9, DCAF17, SFXN1, PGM1, HLA-C, PSMD2, GH1, DDA1, TMEM62, ASNS, DDB1, DCAF5, HSP90B1, SND1, ESD, MYC, NAMPT, PDCD6IP,
DCAF11, FKBP4, SRM, PGK1, UBC, ELAVL1, WARS1, TINF2, WDTC1, ECHS1, SHMT2, PA2G4, GMPS, ANKFY1, ALDH2, DDB2, MCM2, IKBKE, CBR1, HLA-B, HADHA, IDH3A, UFC1, PRKDC, TARS1,
HDAC5, EIF3A, MCC, AMBRA1, COPB2, ARPC3, ALDH7A1, PRKAA1, CAND1, UFM1, HADH, ETFA, HNF4A, SIRT7, NANS, DCAF1, UBA5, SARS1, FARSB, LARS1, NRBF2, SIRT1, HSD17B4, ZNF593, COPA
